Organism: Sus scrofa
Source: Gene Ontology annotations
Aspect: biological process
Evidence codes: IEA electronic annotation

Genes annotated directly (1):
- EDNRA (endothelin receptor type A): involved in, IEA

GO term: renal albumin absorption
A renal system process in which albumin is taken up from the collecting ducts, glomerulus and proximal and distal loops of the nephron.
Identifier: GO:0097018
Parent terms: is a renal protein absorption
